Organism: Aspergillus nidulans FGSC A4
Source: Gene Ontology annotations
Aspect: biological process
Evidence codes: IBA biological aspect of ancestor; IEA electronic annotation

Genes annotated directly (2):
- AN10778: involved in, IBA; IEA
- ANIA_02731 (type I HSP40 co-chaperone YDJ1): involved in, IBA; IEA

Genes annotated directly: involved in, IBA (5):
hsp78, AN6010, ANIA_00858, bipA, ANIA_09101

Genes annotated directly: involved in, IEA (4):
- ANIA_05438 (HSP70/90 family co-chaperone CNS1)
- cpr6
- grpE (mitochondrial nucleotide exchange factor MGE1)
- hsp60 (chaperone ATPase hsp60)

GO term: protein refolding
The process carried out by a cell that restores the biological activity of an unfolded or misfolded protein, using helper proteins such as chaperones.
Identifier: GO:0042026
Parent terms: is a protein folding
